# Leukemia/lymphoma chronic b-cell

Organism: Homo sapiens
Source: miEAA, MNDR precursor

microRNAs (52):
hsa-let-7a-1 hsa-let-7c hsa-let-7e hsa-let-7f-2 hsa-mir-1-1 hsa-mir-106b hsa-mir-10a hsa-mir-125a hsa-mir-125b-1 hsa-mir-126 hsa-mir-130a hsa-mir-132 hsa-mir-133b hsa-mir-140 hsa-mir-143 hsa-mir-145 hsa-mir-146a hsa-mir-150 hsa-mir-152 hsa-mir-155 hsa-mir-15a hsa-mir-15b hsa-mir-16-1 hsa-mir-16-2 hsa-mir-17
hsa-mir-195 hsa-mir-196b hsa-mir-199a-1 hsa-mir-199b hsa-mir-200a hsa-mir-200b hsa-mir-204 hsa-mir-21 hsa-mir-218-1 hsa-mir-22 hsa-mir-23a hsa-mir-23b hsa-mir-25 hsa-mir-26a-1 hsa-mir-26b hsa-mir-27a hsa-mir-27b hsa-mir-28 hsa-mir-302b hsa-mir-34b hsa-mir-34c hsa-mir-373 hsa-mir-429 hsa-mir-96 hsa-mir-98
hsa-mir-99a hsa-mir-99b
